# holo-[acyl-carrier-protein] synthase activity

Organism: Candida albicans SC5314
Source: Gene Ontology annotations
Aspect: molecular function
Evidence codes: IBA biological aspect of ancestor; IDA direct assay

Catalysis of the reaction: CoA + substrate-serine = adenosine 3',5'-bisphosphate + substrate-serine-4'-phosphopantetheine. The transfer of the 4'-phosphopantetheine (Ppant) co-factor from coenzyme A to the hydroxyl side chain of the serine residue of acyl- or peptidyl-carrier protein (ACP or PCP) to convert them from the apo to the holo form.

Genes annotated directly (1):
- LYS5 (holo-): enables, IDA PMID:12892891; IDA PMID:15546125; IBA

Identifier: GO:0008897
Synonyms: 4'-phosphopantetheinyltransferase activity; alpha-aminoadipate reductase phosphopantetheinyl transferase activity; phosphopantetheinyltransferase activity
Parent terms: is a phosphotransferase activity, for other substituted phosphate groups
